Gene list: 12173053-table1
Species: Homo sapiens
Database: Harmonizome dataset GeneSigDB Published Gene Signatures
Study: PMID:12173053
Link: http://genesigdb.org/genesigdb/signaturedetail.jsp?signatureId=12173053-table1
Set type: PubMedID
Association: gene-PubMedID associations by PubMedID of publication reporting gene signature
Measurement: association by data aggregation

Genes (10):
ATF4 MYL4 CCNB2 CDK4 CDKN1C TTF1 MAP2K1 CD44 CCND1 PRKCD
